Organism: Gallus gallus
Source: Gene Ontology annotations
Aspect: biological process
Evidence codes: IEA electronic annotation

Genes annotated directly (3):
- NOG (noggin): involved in, IEA
- OSR1 (odd-skipped related transciption factor 1): involved in, IEA
- GSC (goosecoid homeobox): involved in, IEA

GO term: middle ear morphogenesis
The process in which the anatomical structures of the middle ear are generated and organized. The middle ear is the air-filled cavity within the skull of vertebrates that lies between the outer ear and the inner ear. It is linked to the pharynx (and therefore to outside air) via the Eustachian tube and in mammals contains the three ear ossicles, which transmit auditory vibrations from the outer ear (via the tympanum) to the inner ear (via the oval window).
Identifier: GO:0042474
Parent terms: is a embryonic morphogenesis; part of ear morphogenesis
